Organism: Homo sapiens
Source: Probes & Drugs

Targets (6):
- ADAM17 (ADAM metallopeptidase domain 17): biochemical pActivity 7.38
- MMP1 (matrix metallopeptidase 1): biochemical pActivity 8.3
- MMP14 (matrix metallopeptidase 14): biochemical pActivity 8.72
- MMP2 (matrix metallopeptidase 2): biochemical pActivity 8.13
- MMP3 (matrix metallopeptidase 3): biochemical pActivity 6.42
- MMP9 (matrix metallopeptidase 9): biochemical pActivity 7.92

Compound: Ro-31-9790
